Organism: Danio rerio
Source: Gene Ontology annotations
Aspect: molecular function
Evidence codes: IBA biological aspect of ancestor

Genes annotated directly (3):
- vaspb (vasodilator stimulated phosphoprotein b): enables, IBA
- evla (Enah/Vasp-like a): enables, IBA
- enah (ENAH actin regulator): enables, IBA

GO term: profilin binding
Binding to profilin, an actin-binding protein that forms a complex with G-actin and prevents it from polymerizing to form F-actin.
Identifier: GO:0005522
Parent terms: is a protein binding
